ABCA6
Homo sapiens, miEAA, miRTarBase mature

microRNAs (27):
- hsa-miR-4435
- hsa-miR-215-3p
- hsa-miR-6879-3p
- hsa-miR-504-3p
- hsa-miR-6773-3p
- hsa-miR-6514-5p
- hsa-miR-4430
- hsa-miR-26b-5p
- hsa-miR-5589-3p
- hsa-miR-197-3p
- hsa-miR-3157-5p
- hsa-miR-122-5p
- hsa-miR-4653-3p
- hsa-miR-1279
- hsa-miR-500b-3p
- hsa-miR-3187-3p
- hsa-miR-3135b
- hsa-miR-3652
- hsa-miR-548s
- hsa-miR-8082
- hsa-miR-4701-5p
- hsa-miR-96-5p
- hsa-miR-585-5p
- hsa-miR-4717-3p
- hsa-miR-3664-5p
- hsa-miR-588
- hsa-miR-4534
